# MOLM-16

Organism: Homo sapiens
Source: Harmonizome dataset Klijn et al., Nat. Biotechnol., 2015 Cell Line Gene Expression Profiles
Set type: cell line
Association: gene-cell line associations by differential expression of gene across cell lines
Measurement: gene expression by RNA-seq

Human acute myeloid leukemia cell line; established in 1999 from the peripheral blood of a 77-year-old Japanese woman at relapse of acute myeloid leukemia (AML M0) after failed chemotherapy. (BRENDA Tissue and Enzyme Source Ontology, BTO_0004176)

High expression (1640):
ODAD4, MINDY4, EPOR, ZNF426, HERC2P9, MORC3, ZNF317, BRAP, ZNF562, ZNF561, ZNF266, FBXL12, RRP1B, ZNF557, ZNF559, TUBB1, MARCHF2, CRBN, LOC81691, PALB2, BNIP2, ZNF177, BTRC, STXBP2, ZNF559-ZNF177,
RFX7, ZNF93, BSDC1, ZNF846, LDLRAD3, PNPLA6, CELA2B, RAB8A, ZNF280D, NT5M, ZNF69, CFAP210, PLCH1, DNMT1, LMBR1L, MIER1, DCTN5, ESYT1, RILP, NSUN6, ZNF763, HERC2P2, STMP1, KRI1, ZNF773,
OSBPL6, RAVER1, NDUFV3, LCA5, RAB11B, DNM2, GRB10, SUPT20H, ZNF766, ARMC8, SHLD2, XPNPEP1, PICALM, ILF3, ZNF439, SSR4P1, PDE4A, LRRC8D, ANKRD27, PPAN, KLRG1, PLK1, TFR2, KEAP1, CDKN2D,
HK1, PDIK1L, LCOR, XAB2, PPAN-P2RY11, TPM4, USP33, ZNF440, ZNF564, INMT-MINDY4, P2RY11, NOXRED1, TIMM29, ANKRD24, HSPA12B, ZNF627, C10orf143, EIF3G, DYRK1A, ZNF136, MRPL4, UBL5, GP1BA, SWSAP1, TRAPPC10,
MGA, MSN, GABPB1, AUNIP, SMARCA2, RBBP6, CTH, LONP1, ZNF425, CDC37, AMMECR1, CTNNBL1, EXOSC8, SH3BGRL, ZSCAN5A, ZDHHC2, AP1M1, CPPED1, UROD, ZNF823, ZNF792, ITGA2B, MTHFR, ETV6, SLC12A6,
SOS1, RUMY2, FAM89A, SMARCA4, AGPAT3, DOCK11, HMGN1, VPS50, ICAM5, SLC18A2, CCDC18, SCYL2, KCNH2, ZNF419, YIPF2, TRMT10B, UBXN6, WASHC2C, ZNF100, MTRNR2L1, HYAL3, ZNF700, CARM1, MIR1182, LOC100506990,
SIRAL2, ARHGEF18, MINPP1, ANK1, TXNIP, ZNF625-ZNF20, CCAR1, ZNF708, DDI2, LRIG2, TMED1, WRN, TLN1, KXD1, TYK2, MLLT10, ZNF480, TANC1, WARS1, ALAD, ZNF558, LEPR, POLR3B, TRAPPC6B, ZNF749,
ZNF776, TMEM69, PPP1R8, ZNF383, XPOT, GAB3, PRKACB, ADCY10, YARS1, ZNF44, NCOA1, FDX2, ZNF253, ZNF416, FPGT, WAPL, ZNF701, GARS1, PMS2CL, ZNF211, PDZD8, ZNF146, NEO1, RCL1, DLD,
ERMAP, LINC00662, USP15, ZNF274, ZGLP1, SLC4A1, JAK2, PPP1R12A, PSMG1, MIR1181, TOPORS, NUDT19, USP48, STON2, RBM43, HLCS, LINC01011, ZNF844, HSP90AA4P, ZNF616, ZNF563, RASSF1, KIAA0586, CBLL1, BLVRA,
U2AF1, ZNF778, FKBP8, MTRNR2L8, ATE1, LDB1, ZNF670, MPP1, GPBP1L1, RPS6KC1, RCOR1, RAB11B-AS1, MAN2A2, RFX2, GTF2H3, JAK3, ITGAM, GATD3, LOC100293044, FAAP24, BLZF1, NFE2, ZNF430, PTGDR2, MARCHF8,
KIAA1586, ZFAND3, PCCB, ATXN7L1, DET1, ZNF91, ZRANB3, PDE6G, TRAF5, HESX1, IKZF5, ZMYND12, ZNF17, DEPDC4, GP6, BLOC1S6, FAM8A1, TMEM91, ZNF20, WAC, OSBPL8, FXN, PARP12, ZNF134, ATP6V0A2,
IREB2, EPS15, MPL, MPIG6B, ZNF799, NUDT4B, SNORA71E, NAA80, DCAF6, ZNF420, PPHLN1, ZNF121, RFESD, NLRP9, ECSIT, ZKSCAN3, NOL8, JARID2, ZNF551, SPG11, HSP90AB2P, ATG4D, ELOF1, NPAT, NUDT4,
UBR4, PIM1, PGPEP1, ZNF273, ZNF641, ZNF451, TOP2B, ANGPTL6, ZNF546, UBAC1, PKLR, CTSW, AMHR2, OAT, FAM227B, HERC1, KMT5A, LRRC70, YJU2, APOL4, AARS1, SERPINF1, UBA52, EEF1E1-BLOC1S5, DNAJC9,
APOC1, TAOK3, TSTD2, ATG4C, ZRANB1, PTPN1, ROPN1L, ZNF33A, ZNF254, CLCN4, STXBP5, COLGALT2, ZNF585B, THEMIS2, ZNF414, PIKFYVE, CCDC59, PLA2G6, FBRS, ERV3-1, JPX, FLACC1, SMARCAL1, SRBD1, E2F3,
HSF2BP, ZSCAN5B, LRIF1, ZNF433, INO80, ZMYND8, THOC2, TBPL1, FAM117A, LOC100506844, SLC25A15, ANKLE1, CNOT1, ZRANB2-AS1, KDM6A, SLC13A3, CDC40, EXOC6, RPA2, MIIP, KRABD5, NCOA4, APOOL, ZNF181, N4BP2L1,
HIPK1, ELAVL1, FAM228B, STAB1, ARRDC4, CRPPA, CAT, PET100, NMI, POLR3E, MOB1B, PIGV, MYLK4, MYB, STXBP3, TXN2, CFP, HEATR5B, RNF34, ZBED3-AS1, EPC1, ZNF85, EPS15L1, PPP3R1, ZNF441,
ARHGAP19, RPAP2, ZMYM4, USP6, ATXN2L, ZNF566, CLPX, RHCE, HHEX, LPCAT3, CCDC159, PDCD7, TMOD1, CDC14A, RHEBL1, PHACTR4, STRN, TP53RK, SSBP3, ARMH3, GNAQ, LOC100506014, MTRNR2L2, TRIM33, ZNF117,
LOC100130219, ANAPC5, RIPOR3, PDRG1, SDCCAG8, MRPL42P5, ZNF184, ZNF329, MTSS1, ZFPM1, DDX21, RAB37, LINC01140, PCP2, MTO1, SHFL, ESCO1, ING3, RNF24, GRTP1, DNAH3, ZNF333, ZNF875, ZNF461, SENP6,
EEF2K, KDM4A-AS1, CHEK2, USP24, INTS9, U2AF1L4, CEP83, ZFR, RRAGB, SLA2, ZFAND4, ALKBH3, VPS13C, EIF3A, MGC27345, UBR1, TIPRL, LOC100507462, PEX11G, PRKCSH, ZNF493, ZNF770, ZNF571, WDR44, LOC642441,
ZNF304, ZNF137P, ISYNA1, ZNF527, WEE2-AS1, SNHG1, NLK, ABRAXAS2, NPL, EEF1E1, RNF38, SH3GLB1, NEMF, BOLA3-DT, DNAI4, NIPSNAP3B, NR1H2, QTRT1, SIK3, SNUPN, MTRFR, ELF1, ST7-AS2, CGGBP1, KCTD15,
ADPRM, FPGT-TNNI3K, EFL1, TIPE1, SOS1-IT1, PLIN2, FAM32A, RPL23AP53, BTBD1, ZNF653, GMPR, SGMS1, VPS26C, MIR621, NIPSNAP3A, NPIPB3, SASS6, ZNF800, BLOC1S5, ARHGAP19-SLIT1, ZNF302, MIP, TRPM7, ANKRD26, ZNF431,
KIN, CDK11A, FLJ32255, KIFAP3, AKAP19, TOB2P1, ZNF567, ZNF267, ARIH1, EYA3, LOC644936, BMP2K, CDC42, CEP19, TPM3, RPS6KA3, LZIC, MBNL1, LINC00339, ZNF490, ZC3H8, GTF2H1, POLR1HASP, CRTC3, ZNF22-AS1,
RABEP1, RYBP, ZNF197, PIGP, ASB8, ZNF529, PSPH, ZNF8, SWT1, GATA2, GIT2, AP4S1, CNOT4, PRRT1, PCM1, NADK2, FBXO11, PITHD1, TPK1, CWF19L1, SLC11A1, SAXO2, STAT5A, RAD9B, KDM4A,
URI1, ZFP14, JMJD1C, IRAK4, AKAP3, LOC100289495, RUMY1, ZNF610, ATAD1, RHOG, FBXO4, RSPO1, PIP4K2A, CARD9, TRMT1L, MAPK14, MTERF2, ADD3, ZNF609, MFN2, FAM24B-CUZD1, ERVK3-1, RSU1, DUS4L, ATXN3,
NFE2L2, CDKL1, LCA5L, LOC100507412, INAFM2, SLC39A3, COA7, SLC44A2, PWP2, PABIR3, ZNF850, PHF6, SLC48A1, ATE1OSP, KLHDC1, TMEM140, STRADB, PSAT1, INKA1, THNSL1, ABCC4, LOC100507395, FTH1P3, METTL25, SART3,
LOC100506674, TRAK2, LYL1, CLIC2, FBXO7, TBCEL, ADAM32, NCKAP1L, TPR, PRDM11, PPP2R3C, KDM4C, DUSP19, R3HCC1L, RHBDD1, ZNF18, ZNG1F, ARHGAP11A, ST7-OT3, TNFSF13B, PLCB2, RREB1, TFCP2, LYN, LOC644794,
GAD1, RAP1B, RPS28, KRIT1, CAAP1, PMS2, GMFG, ZNF233, ZNF124, APOE, SPATC1L, ZNF442, OMA1, NUTM2A-AS1, HLTF, NIPBL, ZNF614, DDIT4, BRD10, STAR, ZNF518A, YAF2, ZNF506, ZNF443, CRACD,
TMEM14C, RBM48, DNAJC6, RTCA, NECAP2, NUP98, APH1B, SMAP2, LSM14A, DNAJC8, STAT5B, APPL1, LMBR1, HMGN5, LOC100129033, DIPK1B, ST7-OT4, PDCD4, TMCC1-DT, NR2C1, NT5C2, SRSF4, ZNF30, DTX3L, ZNF26,
YWHAEP1, SATL1, CCDC162P, NCOR1, TMEM167B, LOC100506325, RNF41, EPRS1, SETX, ANKRD11, SLC30A6, LOC439994, GLMN, LINC00663, C1orf174, CHFR, CD4, SHANK3, PSMF1, STK26, EGFL7, TNPO3, KIF9-AS1, PKDREJ, ZNF573,
HAUS2, LEPROT, NARF, SNHG11, POT1, ZNF675, HEATR1, DENND4A, CA5B, STXBP5-AS1, ATXN2, ORC5, CLDN15, ZFP69, CAPN11, PRDM10, IFT74, ANKRD13C-DT, LOC400590, TRMT13, ST7, ROBO1, ZNF680, MTF2, MADD,
ZNF223, ZNF671, TNKS2, USP27X-DT, NUP107, ZNF624, ICE2, KANSL2, ZNF391, ACACB, RBM6, ZNF674, TAF1, EIF2AK1, CDK11B, WASF2, RTF1, DNAAF3, PIGN, SNAP23, TRIM6, DNAJC28, LOC441242, FEM1A, ASB7,
SON, ZNF195, ZNF132, MYO1F, FCER1G, ZNF812P, FLOT2, GART, LTC4S, LOC100130691, ADNP, FASTKD3, HNRNPLL, WDTC1, MCOLN1, ERI2, GPR146, GATAD2A, SVBP, WDR7, TBL1X, NARS1, ZNF585A, CEP57L1, BRWD1,
ZSCAN22, DDX49, RUNX1, KCTD20, GTPBP2, LILRB3, RRP1, ZNF669, BTBD8, ZCCHC8, CREB3L2, KLF3, ZNF814, ZNF586, GATAD1, COLQ, TRANK1, PUM3, PDE7A, MTPAP, KCNMB3, TPT1-AS1, RNF2, RIOK1, TBC1D12,
HDAC7, INTS6, CKAP5, CARD8, ENTPD5, ABCB10, LOC286367, LSM4, CDRT4, METTL18, ZNF644, ARHGDIB, FES, LOC653739, TCF12, NFATC3, PLAGL1, TVP23C-CDRT4, HERC2, RPS4X, CDC5L, SERPINI1, APOBEC3D, BCDIN3D, TBC1D15,
FOXN2, CNTRL, PPP1R10, ANKMY2, PCF11, TFRC, SRSF11, SLC38A2, FTX, PSTPIP2, MCM3AP, LOC100128416, LHPP, BTF3L4, NUP153, CHSY1, PPP4R2, COPG2, PATL2, SLX1A-SULT1A3, LINC00987, TBC1D32, CDK6, TTC32, HNRNPR,
PMS2P5, SP100, HIVEP2, HECTD3, TSSK6, PUM1, LNP1, ARHGEF6, AMT, ZNF107, APOBEC3C, RANBP3, CCDC66, BLVRB, STAG3L3, ARMH1, VPS26A, ZNF362, SSX2IP, PHF7, DNMT3B, VN1R1, DEPP1, SNX32, TRIP12,
VMAC, NDUFA7, SCARF1, ZNF417, ZNF605, ZNF282, ANP32AP1, LGALS9, ZNF473, TGFB1, RHOT1, ARID4A, FGFR1OP2, SUSD1, CLCN5, UBE2G2, PRKAB1, ZFX, ZFAT-AS1, C2orf92, ZNF786, PHF14, AQR, WDR89, SLC4A5,
ZNF460, GSDME, NKPD1, CASS4, NMNAT1, PKIG, SETDB1, ABCA7, DTNBP1, RGS9BP, TVP23C, UPF3B, PSTK, SYF2, BCAT1, ZNF407, PARP9, CCNY, ATP7B, ZNF833P, TRIP4, SCML2, LUC7L2, HP1BP3, TIMM44,
EMID1, YOD1, FECH, PCBP1-AS1, RCHY1, AKAP13, SUPV3L1, LRPPRC, COLEC11, ZNF407-AS1, UROS, CDC42SE1, PFKFB1, SDSL, ZMYM5, SMC6, TMEM220, FRAT1, MTA2, ANP32CP, EPB41, STAG3L4, HPS4, CAB39, ECD,
MCM3AP-AS1, MTM1, VPS41, NOLC1, NHLRC4, USP4, IDNK, NOL4L, SERBP1, WBP11P1, TECTA, ATAD2B, TFDP2, FERRY3, CCNDBP1, SERPINB1, PIGB, MSL2, MACO1, BMI1, KLF11, IDE, SIN3A, ATF7, SOCS2,
UPRT, PRPF40A, ARMC6, RNF216P1, LOC646762, SPMIP4, CMAS, MTHFD2, PKN1, TBC1D23, IARS1, RFXAP, ICAM3, ZFAND6, PEAR1, NAGA, UPF1, DENR, CEP41, IQUB, ZNF175, ZDBF2, RAB2B, CAPZA2, MOB3B,
SLC24A1, INTS6L, AIRIM, CNST, MCPH1, KDM5B, GFI1, PRR29, FCF1, SULT1A3, LRRC57, ZRSR2, SLX1A, MIR4695, BOLA2, DDX20, WAC-AS1, VTI1A, POLR3GL, ZNF227, SRP14-DT, ARRDC2, CHD6, DUS3L, ATXN7,
ADHFE1, ACSM3, CARD8-AS1, ZNF714, MED1, SLF2, EXOC4, IMMT, ZNF678, ZNF607, CNOT2, SLC39A8, PTP4A2, ZSWIM3, ZMYM6, HSPB6, NDEL1, RRN3P3, SPIN4, SPDYE3, RNR2, COMMD3-BMI1, MECR, TSLIG3B, PMS2P2,
SESN2, ZNF92, FYRD1, NSUN4, MIR4680, CASP10, PPOX, CDC42BPA, TXLNA, MED12, CBY3, CDH26, CSTF2T, LOC100288637, TAF8, MPHOSPH9, ZNF79, RILPL2, UBR2, KATNAL2, ALG1L2, DNAJC16, SCAF11, HNRNPUL2, SAMD13,
USP8, MATN1-AS1, ZNF350, SPATA6L, LOC100506302, ZNF565, MAZ, KLF3-AS1, OGFOD2, ATF6, R3HDM1, CYREN, RFK, LOC100652999, DTWD1, ASNS, SPAG17, CCPG1, ARV1, ZNF649, RAD52, NT5C3A, TRIM24, YEATS4, ZNF222,
SHOC2, DENND1A, CSNK2A2, LRRC37B, UPF3A, SMU1, ATOSB, PCGF6, POLR3C, MKRN1, RNF6, TSNAX, KLHL26, MAK, DCAF10, DNAAF4-CCPG1, DCAF15, SUGP2, TSNAX-DISC1, RAB21, SYCE2, ZNF497, SPATA9, PSME3IP1, CCDC62,
INE2, MYH3, KSR1, EPC2, C20orf96, WBP11, LOC100506354, ZNF726, ZBTB44, ZNF738, CLASP2, RNF39, ZNF138, RBM25, ZNF22, DCP1A, TRIM69, SMC3, SNORD98, NOD1, UPF2, POLR2M, POLR2J2, WSB1, LPAR6,
ERICH1, ANGPT2, NCOA7, MIR3916, STAT2, CEBPG, SLIRP-OT1, TP53BP1, NHLH1, SLC25A53, NAA16, RYR3, CEP68, RAD21, ZNF260, PPIG, RIF1, IGFLR1, NOC3L, RCC2, LAPTM5, ZNF141, CUL2, WIPI2, ACTMAP,
ARMCX5, LAMB2P1, PUS7L, PARGP1, TTLL1, ZNF783, CTDP1, LOC389906, FAM86HP, TXNL1, ZNF584, NRL, LRRC39, ZFAT, LOC653160, LINC01347, SH3BGR, RP9, FRA10AC1, LOC100505991, DOK3, PTPN7, SCAF4, FBXL13, FLJ44635,
CALCOCO2, ZNF543, CCNJ, KDM6B, ZFHX2, CARD6, METAP1D, FLJ37035, GPHRA, CPSF2, ZNF780B, ZNF578, ZNF544, MORC2-AS1, RNF130, NKAPP1, POLR2J3, PISD, ALDH1L2, TCEANC2, MAX, COG5, CRYZL1, RASGRP4, NUP205,
MYCBP2, RSBN1, MYO1G, ZNF264, ACP5, SPACDR, TARS1, RPEL1, ZNF225, WDR48, ZZZ3, SIRT1, CENPBD1P, RBM41, UQCRC2, SAMD9L, TNFRSF25, B2M, FARS2, LDLRAD4, EXOSC10, ZNF182, LEO1, TRIM6-TRIM34, MTG1,
LOC100131655, MSH5, TET1, UPK3BL1, HMGCL, ORAI3, GNG5, MARS1, DCLRE1C, AIDA, LOC100506551, RUMY4, BORCS7, SLC25A42, ZKSCAN5, N4BP2L2, MFNG, ZBTB35, HNRNPA1P10, AGPAT5, PNPLA8, EED, GSEC, TMEM39B, WIPF1,
INPP5B, MX1, PPP1R36, LOC100653137, LOC100287329, PPP6R1, SECISBP2L, SSU72, CHD2, LOC283038, KBTBD8, FRRS1, TTC9C, RSBN1L, DPF2, ACRBP, HCST, TLE3, ASPRV1, TP53, FAF1, CD55, STRIP1, TARS3, DPY19L3,
WASHC4, C10orf88, PPP1CC, TENT5C, LOC653712, MTRR, TADA2A, CFLAR, LOC728752, GSE1, CNOT7, SPC24, C17orf107, CAPRIN2, TRIB3, SSBP4, C8G, ZNF189, ARF3, FMO5, AP3M1, GPALPP1, BICRAL, SERINC3, PRUNE1,
TTC17, LOC374443, PTPN6, FN3K, COG6, CDH23, GTPBP10, SHKBP1, FTCD, DKFZP586I1420, TRNT1, RNF10, MLLT3, GRIK5, RAB3D, RIPK1, TBC1D5, TUT4, PPCDC, UCHL5, C2orf42, TRIM28, LSM8, SLC6A9, NLGN3,
TNFAIP8L2-SCNM1, TBC1D4, LPAR5, EIF1B-AS1, CCDC171, PLEKHO2, ZNF25, ZNF410, BRME1, LOC153684, ANAPC1, ATP7A, CCT6B, HMG20A, EIF4ENIF1, NLRC3, ZNF324B, NBAS, ACTR2, ZRANB2, ZNF550, GPATCH11, STYX, ZC3HC1, ZNF202,
RASSF5, PROSER1, SLX4IP, ZNF485, CEP85, ETS2, SH3BGRL3, TRAFD1, KATNBL1, WHR1, METAP2, CDK17, TSGA13, MERTK, MTFR2, SYNJ1, CDC37L1, TUBE1, REST, SPAST, PMS2P1, EEF1AKMT3, PTGS1, CAPZA1, ZNF398,
RAC2, PLEKHA8, LOC100379224, ZBTB48, RBM28, SLC7A1, STAC3, SETD2, PRRC2C, CATSPERG, PGD, LOC729162, SLC35E2A, LIPE, COX19, ZNF530, H2AC7, JAZF1, UTP14C, DOCK6, RBM26-AS1, VRK3, SCNM1, PABPC4, DENND4C,
YME1L1, ASAH1, CD99P1, HIC1, LOC100507258, PNCK, EPCIP-AS1, MPND, ANKAR, LOC728743, PARP11, TMOD4, CSDE1, STIL, MIR4271, CBS, LOC100506071, KRABD4, MSH5-SAPCD1, CA5BP1, F8, ZNF33B, LOC100506639, UBE2V1, ZNF236,
UBFD1, ZC3H6, LOC100131564, S100PBP, IFIT3, PNKD, DDX50, RPAP3, PBX2, PDCD4-AS1, RBM7, GDAP2, ANKRD28, PYCR2, UBE3A, MT-ND5, DIS3L, TSEN15, TMC6, UBA2, CCDC25, IFITM1, RANBP9, MIB1, CPQ,
ZNF283, ZSCAN25, ETFBKMT, LOC100288798, LATS1, VPS37A, ZDHHC17, PRKAG1, LEKR1, SLC25A20, SOS2, NCK1, GPSM3, YJU2B, LYAR, MIR4712, PAK1IP1, HBS1L, TMCO6, ZNF438, CTDSPL2, ADAT2, TRMT1, LIMS1, ARL2-SNX15,
TTC7B, MAP1LC3B, QTMAN, ARRB2, ZNF596, CDK2AP1, FOXO3B, ST3GAL3, OGA, LOC643072, LOC100289098, KDM4D, TTLL13, LOC100130856, BCDIN3D-AS1, ZSWIM7, UBE2MP1, SH2D2A, ALOX12, TGFBRAP1, DHX58, ELL, STARD7-AS1, WARS2, RFX1,
ITPR2, IRF7, ABCA15P, CHAC1, GORAB, RCBTB1, SIKE1, DFFB, RPL36, MTIF2, MEIS2, MSL3, C4A, KDM5C, ARL4A, IFI6, ZNF37BP, RENBP, SIAH2, COCH, MIR4639, SEPTIN6, MAP2K5, CCDC6, ZC3H12B,
DPH5, UBOX5-AS1, CISH, ZNF358, CASP9, WDFY2, BORA, USP32, SMG1P2, APOBR, PPT2, BTAF1, RFTN2, EIF3J, C1orf52, AK3, SIGLEC10, ABHD17B, C4B, N4BP1, FAM204A, ZFYVE1, INSR, SCOC-AS1, RPRD2,
BRAF, TLK1, FBXO30, RUFY1, KLHL28, ELP3, SERPINB6, CUL1, RPGR, ZBTB33, NARS2, MGAT3, C1orf74, SNW1, LONRF1, ZNF709, RPF1, LOC283788, ADM2, COPB1, AGK, APLF, BCL7B, SENP1, PIBF1,
DLEU2L, PHACTR2, CHRNE, BBIP1, LINC00921, TMC8, UBE2E1, LOC100507250, FUNDC1, CTCF, FSAF1, LOC100506321, RNF220, UBE2Q2, ATF5
